Relations of Homo sapiens HNF4A in MSigDB transcription factor motif sets, through Pathway Commons

HNF4A controls expression of ABCA12; ABCA6; ABCC6; ABCF2; ABI3BP; ABR; ACOT7; ACOT8; ACSF2; ACSL5; ACTB; ACTN3; ADAMTS19; ADGRA2; ADGRB2; ADGRL2; ADM; ADRA1A; ADRB2; AGMAT; AGO1; AGPAT1; AGPS; AGR3; AGXT2.
HNF4A controls expression of AHCYL1; AIF1L; AJUBA; AKAP11; AKT2; ALDH6A1; ALDOA; ANGPT1; ANPEP; AP1B1; APC; APOM; AQP3; ARCN1; ARFGEF2; ARFIP2; ARHGAP33; ARHGEF12; ARHGEF2; ARHGEF37; ARHGEF7; ARL6IP1; ARL6IP6; ARPIN; ART3.
HNF4A controls expression of ASAH2; ASB2; ASB7; ASGR2; ASXL1; ATAD5; ATAT1; ATF4; ATL1; ATN1; ATP1B1; ATP1B4; ATXN7L2; BAALC; BARHL2; BAZ2A; BCL11A; BCL11B; BCL2L14; BIN3; BMF; BOC; BOD1L2; BPIFA2; BRPF1.
HNF4A controls expression of BSDC1; BTBD3; C11orf52; C14orf132; C1S; C1orf116; C1orf210; C2CD2L; C4A; C4B; C8A; C9; CA12; CAB39L; CACNA2D3; CACNB2; CACUL1; CADM2; CALB1; CALHM1; CALM3; CBLIF; CBLN4; CBX7; CCDC106.
HNF4A controls expression of CCDC51; CCDC65; CCDC71; CCDC80; CCDC85B; CCDC88B; CCER1; CCL15; CCN2; CCNB2; CCNJL; CCR1; CDH6; CDHR5; CDIN1; CDK16; CDK5R1; CDK8; CDKL5; CDX1; CDX2; CELF3; CFB; CFHR1; CFHR2.
HNF4A controls expression of CFHR5; CFI; CGN; CHCHD7; CHMP4B; CHRDL1; CIC; CITED2; CKAP4; CKMT1A; CKMT1B; CKS1B; CLCN2; CLCN5; CLCNKA; CLDN10; CLDN15; CLN5; CLRN3; CLUH; CNIH1; CNOT1; CNOT9; CNTFR; CNTN6.
HNF4A controls expression of COL15A1; COL25A1; COL8A1; CPLX2; CRABP2; CREB1; CREB3L2; CREB3L3; CRIP3; CRY2; CRYBG2; CRYGC; CSF2; CSNK2A2; CSRNP1; CSRNP3; CSRP3; CTAGE1; CTDSPL2; CUTA; CXCL9; CYP1A1; DAB2IP; DACT1; DACT2.
HNF4A controls expression of DAP3; DCAF6; DCHS1; DCN; DCTN1; DCTN2; DDB1; DENND6A; DHRS3; DIDO1; DIPK2B; DIS3L; DLX5; DMD; DNAJA2; DNAJB12; DNAJC22; DNMT3A; DOCK11; DOCK3; DOCK7; DPF3; DQX1; DRD3; DUSP3.
HNF4A controls expression of DYRK1A; DZIP1L; EBF2; EDEM1; EDN3; EEF1B2; EFEMP1; EFNB1; EFNB3; EGR3; EHD1; EIF4EBP2; EIF4G1; ELF4; EMG1; EMP1; EMX1; EMX2; ENO3; ENOX2; ENPP6; EPHA3; ERBB2; ERBB3; ERGIC3.
HNF4A controls expression of ESAM; ESRP2; ESRRA; ESRRG; ETFDH; ETV1; ETV6; EVX1; EXD3; EXOSC7; F10; F12; F13B; F2 [PMID 12911579]; FABP1; FABP2; FAM20C; FAM91A1; FBLN1; FBXW4; FBXW7; FEZF2; FGF10; FGF12; FGF16.
HNF4A controls expression of FGFR3; FKBP2; FKBP5; FLNC; FOSL1; FOXA1; FOXA3; FOXG1; FOXO1; FOXP2; FUT11; FUT2; FUT8; FXYD1; FZD7; G0S2; G6PC1; GALK1; GALNT2; GAMT; GAPDH; GART; GATA4; GBA2; GBE1.
HNF4A controls expression of GBF1; GCC2; GCH1; GDNF; GGN; GGNBP2; GIPC2; GJB2; GLTP; GLUD1; GLYAT; GMPPB; GOLGA4; GPAT3; GPAT4; GPD1; GPR52; GPR85; GPRC5B; GPX2; GRB7; GRHL2; GRIA3; GRK5; GTF2I.
HNF4A controls expression of GTF3C2; GTPBP1; GUCY2C; GYS2; H2AX; HAGH; HAS1; HAT1; HBEGF; HCAR1; HDAC4; HDGF; HEPH; HEXIM1; HHEX; HIBADH; HIKESHI; HIRA; HJV; HNF1A [PMID 32687838]; HNF1B; HNRNPA0; HNRNPAB; HNRNPR; HOMEZ.
HNF4A controls expression of HOXA10; HOXA11; HOXA2; HOXA3; HOXA5; HOXA9; HOXB6; HOXB7; HOXB9; HOXC4; HOXC6; HOXD10; HOXD3; HPCA; HPGD; HPN; HR; HSD17B8; HSPD1; HSPE1; HTN1; ID1; ID2; IFFO1; IGF1R.
HNF4A controls expression of IGF2BP1; IL10; IL21R; ILRUN; ILVBL; IMPDH1; INCA1; INHBC; INSR; INVS; IP6K2; IPO4; IRX6; ITGA1; ITGA3; ITGA5; IYD; JADE2; JMJD1C; KAT5; KCNE5; KCNIP2; KCNK10; KCTD12; KDM5C.
HNF4A controls expression of KIAA0040; KIF1C; KIF6; KIFC3; KIRREL3; KIRREL3-AS3; KLC4; KLF3; KLF3-AS1; KLHL1; KLK6; KRT24; KRT35; KRT85; KRTAP19-6; KTN1; KYNU; LAD1; LAMP2; LCAT; LCOR; LEAP2; LGALS4; LGI4; LHPP.
HNF4A controls expression of LHX1; LINC00597; LINC01101; LINS1; LLGL1; LMAN2; LMNA; LMO3; LMOD3; LMX1B; LPL; LRFN3; LRFN4; LRP1; LRRC17; LRRC19; LRRN1; LRRN2; LRRTM3; LTB; LTB4R2; LUZP1; LYSMD1; LZIC; MAB21L2.
HNF4A controls expression of MAF; MAGED1; MAGEH1; MALL; MAN1A1; MANEA; MAP1B; MAP2K3; MAP2K6; MAP3K11; MAP3K20; MAPK10; MARCKSL1; MARK2; MASP2; MCU; MED13; MED8; MEIS2; MEPCE; METRN; MICAL2; MIEF1; MIR22HG; MIR600HG.
HNF4A controls expression of MISP; MITF; MLEC; MLF2; MLLT10; MLLT6; MLST8; MMP16; MOBP; MOV10; MPL; MPRIP; MREG; MRPL11; MRPL2; MRPL40; MRPS28; MSI1; MSRB1; MSX1; MTMR4; MTTP; MXD4; MXI1; MYBPH.
HNF4A controls expression of MYF6; MYH10; MYL11; MYRF; N4BP1; N6AMT1; NAA20; NAA50; NAGS; NALF2; NAV2; NCDN; NDST2; NDUFA3; NDUFS1; NEK6; NET1; NEUROG2; NFE2; NGEF; NHERF1; NHERF4; NIPBL; NIPSNAP1; NKX2-2.
HNF4A controls expression of NLK; NLRP6; NMNAT1; NOG; NOSTRIN; NOVA1; NOXA1; NPHP4; NPSR1-AS1; NR1H3; NR2C1; NR2C2; NR2F1; NR2F2; NR2F6; NR4A1; NR5A2; NRAP; NRG2; NRP1; NRXN1; NTNG2; NUDCD1; NUDT22; NUMB.
HNF4A controls expression of NUTF2; NXPH4; NYAP1; OBSCN; OCRL; ODAD3; ORAI3; OSTC; OTC; OTP; OTUD7B; OVOL1; PABIR1; PABPN1; PAFAH2; PAGR1; PAK1; PAK1IP1; PAK4; PALS1; PAN2; PANX2; PAPLN; PART1; PATZ1.
HNF4A controls expression of PAX6; PAX7; PCBP1; PCBP4; PCDH17; PCDH7; PCDHGC3; PCK1; PDC; PDE3B; PDE8A; PDGFB; PDGFRA; PDIA4; PDLIM7; PDZK1; PELO; PEPD; PEX16; PFKFB1; PFN1; PGF; PHB2; PHF21A; PICALM.
HNF4A controls expression of PID1; PIEZO2; PIK3R3; PIP4K2A; PIPOX; PITPNC1; PITX2; PKLR; PKP3; PKP4; PLA2G12B; PLAG1; PLAGL1; PLEC; PLEKHG6; PLLP; PLPPR1; PLS1; PMEPA1; PNPLA2; PODN; POLD1; POLD4; POLR2H; PON1.
HNF4A controls expression of POU5F1; PPARA; PPARG; PPARGC1A; PPCDC; PPIA; PPP1R13B; PPP1R14D; PPP2R3A; PPP2R5D; PPP4R3C; PPTC7; PRDM1; PRDM16; PRG4; PRKACA; PRKACB; PRKAG1; PRKCD; PRKCSH; PRKRA; PRMT1; PRODH2; PROS1; PROX1.
HNF4A controls expression of PRP4K; PRR14; PRR14L; PRR7; PRRX2; PSME3IP1; PSMF1; PTBP2; PTCHD4; PTH1R; PTMS; PTPRG; PTPRH; PURA; RAB15; RAB1A; RAB33A; RAB3D; RAB5C; RALY; RAPGEF4; RAPGEF6; RAPGEFL1; RARA; RARB.
HNF4A controls expression of RASAL2; RASGRP2; RASSF5; RBBP6; RBFOX1; RBFOX2; RBKS; RBM24; RBMS1; RBMS3; RBP2; RBPMS; RCN2; REEP4; RELCH; RHOB; RHOBTB1; RINT1; RMDN3; RND1; RNF103; RNF144B; RNF17; RNF183; RNF40.
HNF4A controls expression of RNF5; RPL34; RPL34-DT; RPP21; RPRD1B; RPS3A; RRBP1; RREB1; RRM1; RSPRY1; RTN2; RTN4; RTP3; S100A14; S100A16; SAP30L; SATB1; SCAF4; SCAMP3; SCFD2; SCHIP1; SCN1A; SCNM1; SCT; SEC16B.
HNF4A controls expression of SEC22B; SEC24B; SEC24C; SELENOI; SELENOM; SELENOP; SEMA3B; SEMA6A; SENP2; SEPTIN10; SERPINC1; SERPIND1; SERPINF1; SERTAD4; SESN3; SETD2; SFRP2; SGK1; SHC1; SHFL; SHMT1; SLC11A2; SLC16A4; SLC22A11; SLC22A18.
HNF4A controls expression of SLC22A18AS; SLC22A7; SLC23A3; SLC25A1; SLC25A14; SLC25A25; SLC25A35; SLC25A4; SLC25A47; SLC25A5; SLC25A51; SLC26A10P; SLC26A3; SLC26A6; SLC30A2; SLC34A1; SLC35G3; SLC35G5; SLC39A14; SLC39A4; SLC39A5; SLC41A2; SLC5A2; SLC7A7; SLC7A8.
HNF4A controls expression of SLC7A9; SLC9A1; SLC9A3; SLC9A6; SLIT3; SLITRK2; SLN; SLPI; SMAD6; SMARCD2; SMG5; SMOC1; SMYD5; SNAI1; SNAP25; SNCB; SNRNP70; SOBP; SOD1; SON; SORCS1; SOS1; SOWAHC; SOX5; SP140.
HNF4A controls expression of SP7; SP8; SPINT1; SPRY1; SPRY4; SPSB2; SREBF2; SRGAP1; SRSF4; SRSF6; SS18; SSH2; ST18; STAG2; STEAP2; STK39; STMN2; STOML2; STT3B; SULT2B1; SUPT16H; SUSD2; SYMPK; SYT6; TAFA1.
HNF4A controls expression of TAGLN2; TAOK3; TARS3; TBC1D13; TBPL1; TBX5; TCAIM; TCF12; TCF7; TCN2; TEF; TEX2; TGFB1; TGIF1; TIAL1; TIMELESS; TIMM10B; TIPRL; TLE1; TLK2; TM4SF20; TM6SF2; TMA7; TMBIM1; TMED4.
HNF4A controls expression of TMEM120A; TMEM132E-DT; TMEM150A; TMEM40; TMEM79; TMOD2; TNNC1; TNNI1; TOM1L2; TOMM70; TP53; TP53BP1; TPCN1; TPGS2; TPI1; TPM1; TPM2; TRAF3; TRAF4; TRAPPC8; TREH; TREX1; TRIM15; TRIM47; TRPC5.
HNF4A controls expression of TRPS1; TRPT1; TSC22D1; TSHZ3; TSKU; TSPAN13; TTC19; TTC27; TTI1; TTR [PMID 2786140, 7565696, 15959514]; TTYH2; TUBA1C; U2AF1L4; UBE2K; UBE2R2; UBE4A; UCK2; UNC5B; UQCR10; USH1C; USP12; USP37; USP51; VCL; VCPIP1.
HNF4A controls expression of VEGFA; VGF; VIS1; VSX2; VTA1; VWCE; WBP4; WDR81; WDR82; WIPI1; WNK4; WNT3; WRAP53; XK; XPNPEP2; XPR1; XRCC5; XRCC6; YBX2; YY1AP1; ZBTB12; ZBTB18; ZBTB20; ZBTB33; ZBTB40.
HNF4A controls expression of ZBTB45; ZBTB8OS; ZCWPW1; ZDHHC3; ZFHX3; ZFYVE1; ZIC2; ZIC4; ZNF3; ZNF32; ZNF436; ZNF485; ZNF513; ZNF644; ZNF70; ZNF777; ZNF792; ZPBP2; ZSWIM3; ZSWIM8.
HNF4A has its expression controlled by FOXA1; FOXD3; FOXJ2; HNF1A [PMID 11717395, 12235114]; MAZ; PAX4; SP1; TCF3; ZEB1.